# lymph

Organism: Homo sapiens
Source: Harmonizome dataset TISSUES Experimental Tissue Protein Expression Evidence Scores
Set type: tissue
Association: protein-tissue associations by integrating evidence from experimental studies
Measurement: association by data aggregation

A clear, watery, sometimes faintly yellowish fluid derived from body tissues that contains white blood cells and circulates throughout the lymphatic system, returning to the venous bloodstream through the thoracic duct. Lymph acts to remove bacteria and certain proteins from the tissues, transport fat from the small intestine, and supply mature lymphocytes to the blood. (BRENDA Tissue and Enzyme Source Ontology, BTO_0000855)

Genes (214):
RPL13, RPS6, TUBB, RPL4, HSP90AB1, RPL9, RPL8, RPL3, RPS3, RPS2, RPSA, CCT3, IGHG1, RPL13A, SKAP2, TCL1A, RPL17, ATP5F1A, ACTB, RPL10, PKM, RACK1, PHGDH, EIF4A1, EEF1A1,
ACTG1, HMGA1, RPL7A, SLC25A3, RPS17, CD74, HLA-DRB1, TUBA1B, RPL10A, IGLC1, RPS3A, EEF1G, ENO1, RFPL4A, GAPDH, VCP, LCP1, PGAM1, MIR1244-1, CCT7, SHMT2, LDHB, HMGN2, RPL18, NONO,
ATF4, CFL1, GNB2, IMPDH2, RFTN1, RPS10, CORO1A, CD79A, ASNS, PVRIG, CPNE5, SMARCA4, RPL23A, EIF3C, HLA-DRA, RPS18, RPL18A, HNRNPC, RPS9, RPS8, ALDOA, HCLS1, DDX24, AARS1, HLA-DQA1,
RAN, PPIA, RPSA2, CD300LF, TPI1, NPM1, YBX1, RPS5, MCM7, EEF1D, RPLP0, FDPS, LRRC59, TRAP1, RPL5, HSPA8, ATP5F1B, RPL6, RPL7, SLC25A6, NOP53, RPS4X, FTH1, ARHGDIB, LDHA,
QARS, JTB, MYBL2, YARS1, BLMH, SEPTIN9, DDB1, ARHGDIA, CLTA, VARS2, PABPC1, COPE, ZNF689, TUBA4A, TAGLN2, RPL28, TPT1, TKFC, FKBP8, LRRC75A, EIF4H, EIF4B, GRHPR, TUBB2A, C1QL3,
CPNE1, PYCR1, RPS16, RPS14, AP2M1, ARF1, FPGS, CD79B, PA2G4, RPL14, NDUFV1, RPL11, PPP2R1A, USP5, ARPC1A, RPL12, PRKCSH, PLCG2, RRP7A, BRD2, H3-3B, H2AZ1, GRK2, ACAA2, FUS,
IGHV1-69, PEDS1, NAP1L1, WDFY4, AHCY, SLC7A5, PELO, DKC1, DNAJC11, SCD, ODC1, CYFIP2, HLA-B, HLA-A, ANAPC2, HNRNPA1, HSPD1, UBA1, NACA, NASP, RPS20, TMSB4X, WDR6, HNRNPU, EWSR1,
OAZ1, WARS1, UBB, DBNL, PELP1, PKN1, GANAB, CCT6A, GPI, RPL27A, HLA-DPB1, AP1M1, PSMC3, MCM5, WDTC1, AKT1, NCF1, KPNB1, ATXN2L, MYO1E, HLA-DPA1, MAP2K3, PARP1, EIF3D, LONP1,
TKT, TK1, EIF3L, EIF3F, SLC38A10, HNRNPUL1, PSAT1, PRDX1, CD37, CD22, SMARCB1, TRAF7, RBM38, PLIN3
